Peripheral arthritis
Homo sapiens, DisGeNET, all sources

UMLS: C0238694
Class: Disease or Syndrome

Score below 0.1, mostly text-mined (22):
PSMB9, TNF, HLA-A, ADA, CYP1B1, DBP, GC, HLA-DOB, HLA-DQB2, HLA-DRB1, IL1A, IL2RB, JAK2, MEFV, NELL1, NR4A2, RYR1, STAT3, SOST, FCRL3, IL23R, GPBAR1
